Organism: Homo sapiens
Source: ChEA3 tissue library, osteoblast
Content: genes co-expressed with the factor in samples of this tissue

Co-expressed genes (300):
LINGO1, SDK1, MTARC2, CORIN, SOX18, NSMF, NEDD9, RP11-460N11.2, FABP4, OPN3, FNBP1L, MCRIP2P1, IGFBP2, GLI2, HMGN2P15, FOXN3, TP53I11, ZNF467, JAZF1, COL9A3, ZFAND3, IP6K3, RGPD1, B4GALNT4, MAGEC3,
HSPA2, PCDHA2, CCDC85A, PRDM11, RP11-460E7.8, HOXD1, SLC16A12, KIF26A, LRCH4, CD37, TNFRSF6B, HSPB6, DEF6, CDC42EP5, SERPINA3, PLEKHG3, COL9A2, FOXO6, PCDHAC2, SLCO6A1, RGPD2, ZBTB46, ZNF362, DSC3, IGF2BP1,
SLC7A10, SCARF2, SPARCL1, CLEC14A, PURG, KLF5, IGF2BP2, KRT18P14, RP11-574E24.3, PCDHA11, PNMT, TSC22D3, B3GALT2, POLRMTP1, PCDHA12, COL8A1, RP1-309K20.6, RP11-12M9.3, KCNH8, PCDHGB6, STAG3L1, CA8, RP11-350D17.3, MPP7, PLPPR3,
ITIH3, CDH20, GATA3, FKBP5, PLK5, PDZD2, RP11-305M3.2, H3C9P, ADRA2A, KCNQ4, PDGFRL, CYTL1, TRIL, DSC2, OCA2, CDKN1C, KLF2P1, SH3BGRL2, CES1, SPEM2, PHYHIPL, SPEG, POTEF, PLEKHA2, UNC5CL,
RPS7P8, RP11-17M15.2, DAAM2, SEC14L1, ISYNA1, GCOM1, FAR2P1, DENND10P1, DMD, ZNF579, F2RL2, CTC-490E21.12, COL18A1, TEAD3, CILP2, TAF4, KLHL5, NEBL, RASL10B, FAR2P2, PGGHG, SCRG1, ST13P12, CLEC3B, SLC13A1,
HS3ST4, ZNF865, RP5-1106E3.1, SPON2, TPM3P8, NECTIN2, SETP3, RARRES2P2, PCDHB2, PCDHGA3, FILIP1L, MMP23A, HSPB1, NCOR2, ZNF358, NEXN, NCK2, RAC1, ZDHHC3, MATN3, RP11-386G11.11, ALPL, RP11-359E7.3, KRT8, NOL4L,
CPSF1P1, SIAH2, ESAM, ATN1, AC073072.7, SSTR5, SLFNL1, GOLPH3, PPIAP25, DVL3, RP11-475C16.1, PRKAG2, FAM222B, AFF3, NR2F2, LRRTM3, SINHCAFP1, YBX2, LAMA5, TMEM88, ITGA4, CLSTN2, PPP1R14A, IL3RA, RP11-18M17.1,
GULP1, TEX2, NCBP2L, TC2N, GOLGA8K, BUD13P1, ACTN4, FLT1, SSPOP, DCC, TBX1, RP11-101E3.5, FAR2P4, JSRP1, OR10AB1P, HOXD4, MYZAP, EHD2, FMO1, HOXA13, RXFP2, PCDHAC1, CYP4F27P, PKIB, FKBP6,
TSPAN9, PEAR1, RP11-20O24.4, AC008155.2, BRD4, GSTO3P, CDH24, COL4A5, UGT2A1, PCDHA14, BNIP3P1, RNF150, DNM1P31, RP11-15B24.3, RP11-535I24.2, OXTR, MMP23B, SORBS3, RP11-566F5.1, CIDEC, RPL7AP31, MTUS1, EXTL2P1, RP11-430A19.2, EVI5L,
ARHGAP26, F2R, PLCB2, GLIS1, CERKL, KRT80, ADAMTSL2, U82695.5, PCGF2, SULT1E1, TMEM196, HAND2, RP11-241I20.4, CTD-2313J17.3, MTCO1P18, FOXD4L4, FEZ2, APOC4-APOC2, POTEE, SCUBE3, SYDE1, SCUBE2, COL4A2, RP11-261C10.7, CADM3,
RP11-253E3.1, CTD-2138O14.1, RBM46, REEP6, ACKR1, CMTM8, PPDPF, PLP1, BMS1P13, LIN28B, PCDH7, DBH, IL31RA, AC226119.4, OBSCN-AS1, CHRDL2, FUT3, PTK2, BMS1P10, ZNF497, ANGPT1, ANGPTL7, RP11-451M19.2, PLD3, DRD4,
HDGFP1, UBE2R2, STK10, VSNL1, SEPTIN8, RP11-483K5.2, ARHGAP6, RPS3AP25, RRAS, ALDH1A2, NR2F6, OR7E87P, RP11-114H24.4, AL034550.1, TLE4, MRPS21P3, MFAP4, ADA2, SERPINB7, LAMA2, PRAG1, MMP13, AP000354.2, RPL4P4, ABCC6P2

Transcription factor: TCF7L1 (transcription factor 7 like 1)
